Organism: Homo sapiens
Source: Harmonizome dataset GeneRIF Biological Term Annotations
Set type: biological term
Association: gene-biological term associations from literature-supported statements describing functions of genes
Measurement: association by literature curation

Genes (224):
ABCC2, ABRAXAS1, ABRAXAS2, AKR1C3, AKT1, AKT3, ALG2, ANAPC11, APC, ATM, ATR, AURKA, BAD, BANF1, BAX, BCL2, BCL2L12, BICD2, BIRC5, BORA, BRCA1, BTG2, CASP3, CBL, CCNA2,
CCNB1, CCNB1IP1, CCND1, CCNF, CCNG2, CDC20, CDC25A, CDC25B, CDC25C, CDC34, CDK1, CDK11A, CDK11B, CDK2, CDK4, CDK7, CDKN1A, CDKN1B, CDKN2A, CDT1, CENPF, CEP55, CHEK1, CHEK2, CHFR,
CHTOP, CIP2A, CIT, CLIC1, CLSPN, CLTA, CREG1, CSE1L, CTNNB1, DCLRE1C, DDX6, DIRAS3, DKK1, DTL, E2F1, EEF2, EGFR, EIF2S1, ERBB2, ERBIN, EZH2, FAS, FOXM1, GADD45A, GADD45G,
GDAP1, GDF15, GGNBP2, GMNN, GNL3, GRK2, GTF2H2, H3-4, HDAC1, HNRNPC, HOXB13, HPN, HSP90AA1, HYAL1, IGHG2, ING4, INTS13, IREB2, ITGAV, ITGB1, ITGB3, JTB, JUN, KAT5, KCNC4,
KCNN2, KCNN4, KDM5B, KIF20A, KLF4, KLF6, LATS1, MAD2L2, MALAT1, MAP2K1, MAP3K11, MAPK1, MAPK14, MAPK3, MAPK7, MAPK8, MAPK9, MARK3, MC1R, MCPH1, MDC1, MDM2, MELK, METAP1, MGMT,
MIR15A, MIR16-1, MIR192, MIR27A, MIRLET7A1, MLH1, MRE11, MYB, MYBL2, NBN, NEK1, NEK11, NEK2, NEK4, NEK6, NEK8, NFKB1, NOX4, NPLOC4, NUCLEOLIN, ORAI1, PARG, PCNA, PHF8, PIK3CA,
PIK3CG, PIM1, PIN1, PKMYT1, PKN1, PLA2G6, PLAUR, PLCD1, PLK1, PPP6C, PRDM5, PRDX6, PRKDC, PTEN, PTHLH, PTP4A3, PTPA, RAC1, RAD50, RAD9A, RASSF1, RB1, RELA, RFPL1, RPRM,
RPS3, RPS6KA1, RRM2, RTN4, S100A8, S100A9, SASH1, SERPINA3, SET, SFN, SHC1, SLC12A2, SMAD1, SMAD5, SMARCE1, SPARC, SRSF11, STAT3, STIM1, SUPT20H, TARDBP, TERF1, THAP5, TIMELESS, TK1,
TLK1, TNF, TOP2A, TOPBP1, TP53, TP53BP1, TP53I3, TPX2, TRPC6, TRPV5, TSC1, TSC2, TSPY1, TTI1, TTI2, TXN, UBE2K, UFD1, UIMC1, VCP, WEE1, WTAP, XAF1, YY1

Set: g2m
